Withdrawal Symptoms
Homo sapiens, DisGeNET, curated associations

UMLS: C0087169
Class: Sign or Symptom

Associated genes (58):
- BDNF (brain derived neurotrophic factor): score 0.33; CTD; 1 papers
- NPY (neuropeptide Y): score 0.32; CTD; 1 papers
- OPRK1 (opioid receptor kappa 1): score 0.32; CTD; 2 papers
- SLC6A4 (solute carrier family 6 member 4): score 0.32; CTD; 1 papers
- CREB1 (cAMP responsive element binding protein 1): score 0.31; CTD; 1 papers
- DRD2 (dopamine receptor D2): score 0.31; CTD; 1 papers
- POMC (proopiomelanocortin): score 0.31; CTD; 4 papers
- ADCY1 (adenylate cyclase 1): score 0.30; CTD; 1 papers
- ADCY8 (adenylate cyclase 8): score 0.30; CTD; 1 papers
- ADORA1 (adenosine A1 receptor): score 0.30; CTD; 1 papers
- ADORA2A (adenosine A2a receptor): score 0.30; CTD; 3 papers
- RHOA (ras homolog family member A): score 0.30; CTD; 1 papers
- AVP (arginine vasopressin): score 0.30; CTD; 1 papers
- RUNX2 (RUNX family transcription factor 2): score 0.30; CTD; 1 papers
- CCKBR (cholecystokinin B receptor): score 0.30; CTD; 2 papers
- CHRM5 (cholinergic receptor muscarinic 5): score 0.30; CTD; 1 papers
- CHRNA5 (cholinergic receptor nicotinic alpha 5 subunit): score 0.30; CTD; 1 papers
- CHRNA7 (cholinergic receptor nicotinic alpha 7 subunit): score 0.30; CTD; 1 papers
- CHRNB2 (cholinergic receptor nicotinic beta 2 subunit): score 0.30; CTD; 1 papers
- CHRNB4 (cholinergic receptor nicotinic beta 4 subunit): score 0.30; CTD; 1 papers
- CNR1 (cannabinoid receptor 1): score 0.30; CTD; 1 papers
- CRH (corticotropin releasing hormone): score 0.30; CTD; 2 papers
- CRP (C-reactive protein): score 0.30; CTD; 1 papers
- FAAH (fatty acid amide hydrolase): score 0.30; CTD; 2 papers
- FOS (Fos proto-oncogene, AP-1 transcription factor subunit): score 0.30; CTD; 3 papers
- GNAI1 (G protein subunit alpha i1): score 0.30; CTD; 1 papers
- GNAO1 (G protein subunit alpha o1): score 0.30; CTD; 1 papers
- GNAS (GNAS complex locus): score 0.30; CTD; 1 papers
- GRIA1 (glutamate ionotropic receptor AMPA type subunit 1): score 0.30; CTD; 2 papers
- GRIA2 (glutamate ionotropic receptor AMPA type subunit 2): score 0.30; CTD; 1 papers
- GRIN2A (glutamate ionotropic receptor NMDA type subunit 2A): score 0.30; CTD; 1 papers
- HCRT (hypocretin neuropeptide precursor): score 0.30; CTD; 1 papers
- HCRTR1 (hypocretin receptor 1): score 0.30; CTD; 1 papers
- HRH1 (histamine receptor H1): score 0.30; CTD; 1 papers
- HRH2 (histamine receptor H2): score 0.30; CTD; 1 papers
- HTR2C (5-hydroxytryptamine receptor 2C): score 0.30; CTD; 1 papers
- IFNA2 (interferon alpha 2): score 0.30; CTD; 1 papers
- SMAD1 (SMAD family member 1): score 0.30; CTD; 1 papers
- SMAD5 (SMAD family member 5): score 0.30; CTD; 1 papers
- MMP9 (matrix metallopeptidase 9): score 0.30; CTD; 1 papers
- NOS2 (nitric oxide synthase 2): score 0.30; CTD; 1 papers
- NPTX2 (neuronal pentraxin 2): score 0.30; CTD; 1 papers
- NPY2R (neuropeptide Y receptor Y2): score 0.30; CTD; 1 papers
- OPRD1 (opioid receptor delta 1): score 0.30; CTD; 1 papers
- OPRL1 (opioid related nociceptin receptor 1): score 0.30; CTD; 1 papers
- PER1 (period circadian regulator 1): score 0.30; CTD; 1 papers
- PNOC (prepronociceptin): score 0.30; CTD; 1 papers
- MAPK1 (mitogen-activated protein kinase 1): score 0.30; CTD; 1 papers
- MAPK3 (mitogen-activated protein kinase 3): score 0.30; CTD; 1 papers
- PRL (prolactin): score 0.30; CTD; 1 papers
- REN (renin): score 0.30; CTD; 1 papers
- SLC6A1 (solute carrier family 6 member 1): score 0.30; CTD; 1 papers
- TACR1 (tachykinin receptor 1): score 0.30; CTD; 1 papers
- PER3 (period circadian regulator 3): score 0.30; CTD; 1 papers
- PER2 (period circadian regulator 2): score 0.30; CTD; 2 papers
- CHRNA6 (cholinergic receptor nicotinic alpha 6 subunit): score 0.30; CTD; 1 papers
- ARL6IP5 (ARF like GTPase 6 interacting protein 5): score 0.30; CTD; 1 papers
- SMURF1 (SMAD specific E3 ubiquitin protein ligase 1): score 0.30; CTD; 1 papers
